Cell type: Neutrophil, Liver, Intrahepatic cholangiocarcinoma
Species: Homo sapiens
Database: CellMarker 2.0
Cell Ontology: CL:0000775
Papers: Proteogenomic characterization identifies clinically relevant subgroups of intrahepatic cholangiocarcinoma. Cancer cell 2022 (PMID 34971568)
Tissue: Liver
Condition: Intrahepatic cholangiocarcinoma

Marker genes (1):
- MPO (myeloperoxidase): experiment (PMID 34971568)
